# vitamin metabolic disorder

Organism: Homo sapiens
Source: Harmonizome dataset DISEASES Text-mining Gene-Disease Association Evidence Scores
Set type: disease
Association: gene-disease associations from automated text-mining of biomedical literature
Measurement: association by text-mining

An inherited metabolic disorder resulting from a deficiency in vitamin or vitamin cofactor transport or metabolism. (Human Disease Ontology, DOID_0050718)

Genes (76):
- CBLIF (cobalamin binding intrinsic factor)
- MMD (monocyte to macrophage differentiation associated)
- MTR (5-methyltetrahydrofolate-homocysteine methyltransferase)
- TCN2 (transcobalamin 2)
- CBL (Cbl proto-oncogene)
- MMUT (methylmalonyl-CoA mutase)
- TCN1 (transcobalamin 1)
- MTHFR (methylenetetrahydrofolate reductase)
- CUBN (cubilin)
- THUMPD2 (THUMP domain 2 tRNA and snRNA guanosine methyltransferase)
- CD320 (CD320 molecule)
- FTL (ferritin light chain)
- FTH1 (ferritin heavy chain 1)
- GAST (gastrin)
- ATP4A (ATPase H+/K+ transporting subunit alpha)
- ATP12A (ATPase H+/K+ transporting non-gastric alpha2 subunit)
- MMACHC (metabolism of cobalamin associated C)
- UBIAD1 (UbiA prenyltransferase domain containing 1)
- TF (transferrin)
- MMAB (metabolism of cobalamin associated B)
- SDS (serine dehydratase)
- LIN9 (lin-9 DREAM MuvB core complex component)
- ATP4B (ATPase H+/K+ transporting subunit beta)
- MMAA (metabolism of cobalamin associated A)
- HRH2 (histamine receptor H2)
- LMBRD1 (LMBR1 domain containing 1)
- GGH (gamma-glutamyl hydrolase)
- SLC27A4 (solute carrier family 27 member 4)
- PGA4 (pepsinogen A4)
- PGA3 (pepsinogen A3)
- CTH (cystathionine gamma-lyase)
- PGC (progastricsin)
- ALB (albumin)
- ALDH1L1 (aldehyde dehydrogenase 1 family member L1)
- CRP (C-reactive protein)
- TGM5 (transglutaminase 5)
- CBS (cystathionine beta-synthase)
- TYMS (thymidylate synthetase)
- GNMT (glycine N-methyltransferase)
- SLC27A1 (solute carrier family 27 member 1)
- CP (ceruloplasmin)
- CSN1S1 (casein alpha s1)
- HP (haptoglobin)
- HPR (haptoglobin-related protein)
- PEMT (phosphatidylethanolamine N-methyltransferase)
- PNLIP (pancreatic lipase)
- HAT1 (histone acetyltransferase 1)
- FUT2 (fucosyltransferase 2 (H blood group))
- SHMT2 (serine hydroxymethyltransferase 2)
- CS (citrate synthase)
- PANK1 (pantothenate kinase 1)
- TNFAIP1 (TNF alpha induced protein 1)
- TFRC (transferrin receptor)
- SCP2 (sterol carrier protein 2)
- CASR (calcium sensing receptor)
- TXNDC9 (thioredoxin domain containing 9)
- HES2 (hes family bHLH transcription factor 2)
- ACLY (ATP citrate lyase)
- CD79A (CD79a molecule)
- DUT (deoxyuridine triphosphatase)
- NTSR1 (neurotensin receptor 1)
- LXN (latexin)
- ACOT7 (acyl-CoA thioesterase 7)
- GYPA (glycophorin A (MNS blood group))
- FADS1 (fatty acid desaturase 1)
- ADAMTS2 (ADAM metallopeptidase with thrombospondin type 1 motif 2)
- IFITM2 (interferon induced transmembrane protein 2)
- FPGS (folylpolyglutamate synthase)
- HTN3 (histatin 3)
- MVK (mevalonate kinase)
- CD4 (CD4 molecule)
- SARS1 (seryl-tRNA synthetase 1)
- NDUFAB1 (NADH:ubiquinone oxidoreductase subunit AB1)
- HBE1 (hemoglobin subunit epsilon 1)
- MBP (myelin basic protein)
- F3 (coagulation factor III, tissue factor)
